Organism: Homo sapiens
Source: Probes & Drugs

Targets (11):
- ACVR1 (activin A receptor type 1): biochemical pActivity 7.58
- ACVR1B (activin A receptor type 1B): biochemical pActivity 5.39
- ACVRL1 (activin A receptor like type 1): biochemical pActivity 7.84
- BMP4 (bone morphogenetic protein 4): cellular pActivity 6.93
- BMPR1A (bone morphogenetic protein receptor type 1A): biochemical pActivity 6.27
- BMPR1B (bone morphogenetic protein receptor type 1B): biochemical pActivity 7.03
- BMPR2 (bone morphogenetic protein receptor type 2): biochemical pActivity 6.16
- KDR (kinase insert domain receptor): biochemical pActivity 5.69
- PRKAB1 (protein kinase AMP-activated non-catalytic subunit beta 1): biochemical pActivity 5.6
- TGFBR1 (transforming growth factor beta receptor 1): biochemical pActivity 5.4
- TGFBR2 (transforming growth factor beta receptor 2): biochemical pActivity 6.49

Compound: LDN-212854
